Organism: Homo sapiens
Source: CellMarker 2.0
Tissue: Undefined
Condition: normal

Marker genes (1):
- SPN (sialophorin): reported as CD43; experiment (PMID 32221280)

Cell type: Ematopoietic progenitor-like cell, Undefined
Papers: Human iPSC-derived mature microglia retain their identity and functionally integrate in the chimeric mouse brain. Nature communications 2020 (PMID 32221280)
